Gene list: lymphoma, large b-cell, diffuse
Species: Homo sapiens
Database: Harmonizome dataset GAD Gene-Disease Associations
Set type: disease
Association: gene-disease associations curated from genetic association studies
Measurement: genetic association by data aggregation from genome-wide association and other genetic association studies

Genes (56):
BCL2, CCR2, CCR5, CDC42BPB, CSF3, CTLA4, CX3CR1, CXCL12, CXCL8, CXCR2, CYP1A1, FCGR2A, GSTP1, GSTT1, ICAM1, IFNA1, IFNG, IFNGR1, IFNGR2, IL10, IL10RA, IL12A, IL12B, IL13, IL15,
IL15RA, IL16, IL1A, IL1B, IL1RN, IL2, IL3, IL4, IL4R, IL5, IL6, IL7R, IL9, IL9R, JAK3, LTA, MBL2, MDM2, MS4A1, MTHFR, NOD2, NQO1, POLR1D, SELE, STAT1,
TLR4, TNF, TNFRSF10A, TP53, VCAM1, XRCC1
